Organism: Mus musculus
Source: Gene Ontology annotations
Aspect: biological process
Evidence codes: IBA biological aspect of ancestor; IEA electronic annotation; IMP mutant phenotype; ISO sequence orthology

Genes annotated directly (4):
- Cbs (cystathionine beta-synthase): involved in, ISO; IEA
- Cth (cystathionine gamma lyase): involved in, IEA; IBA; ISO
- Mpst (mercaptopyruvate sulfurtransferase): involved in, ISO; IEA
- Mthfd1 (methylenetetrahydrofolate dehydrogenase (NADP+ dependent), methenyltetrahydrofolate cyclohydrolase, formyltetrahydrofolate synthase): involved in, IMP (occurs in liver) PMID:23190757

GO term: transsulfuration
The interconversion of homocysteine and cysteine via cystathionine. In contrast with enteric bacteria and mammals, Saccharomyces cerevisiae has two transsulfuration pathways employing two separate sets of enzymes.
Identifier: GO:0019346
Synonyms: transsulphuration
Parent terms: is a homocysteine metabolic process; is a proteinogenic amino acid metabolic process
